Organism: Homo sapiens
Source: Probes & Drugs

Targets (6):
- FASN (fatty acid synthase): biochemical pActivity 4.39
- MAL12: biochemical pActivity 4.83
- MAL32: biochemical pActivity 4.83
- MAL62: biochemical pActivity 4.83
- MAOA (monoamine oxidase A): biochemical pActivity 5.1
- MGAM (maltase-glucoamylase): biochemical pActivity 4.5

Compound: Gentisein
